smooth muscle (part 2 of 2)
Homo sapiens, Harmonizome dataset HPA Tissue Protein Expression Profiles

Muscle tissue that lacks cross striations, that is made up of elongated spindle-shaped cells having a central nucleus, and that is found in vertebrate visceral structures (as the stomach and bladder) as thin sheets performing functions not subject to conscious control by the mind and in all or most of the musculature of invertebrates other than arthropods. (BRENDA Tissue and Enzyme Source Ontology, BTO_0001260)

Set type: tissue
Association: protein-tissue associations by differential expression of protein across tissues
Measurement: protein expression by immunohistochemistry

Low expression, continued:
MOGAT2, DDX3Y, KLHL35, FASN, ATP5F1A, AUP1, MAGT1, TUSC3, PTPN1, OR10S1, OTOF, PLCD3, P4HB, CKMT1A, CKMT1B, TMCC2, PPP1R21, GGA2, PCLO, ZC3H6, IQCH, CASP4, ABHD14A, STOX1, RHOH,
SEC23B, PACS2, TM9SF3, GSDMD, ALG1, COIL, NELFE, TOMM20, P2RX7, GMFG, GMFB, GLRX3, CHPF, CLUL1, AJUBA, PLXDC1, PCDHB10, AP3M2, ELP4, ACSL3, PEPD, ODF2L, APMAP, FNDC11, TICAM2,
TMED7-TICAM2, NCAPG2, KRT73, TMPRSS11B, CDH5, RPL7, BMP3, RIN1, DICER1, GNA12, KIF2C, STRC, FXYD2, FAAH, MRPL49, KCNE3, ZC3H18, ATXN3, CECR2, UBR4, SCPEP1, MUTYH, CFAP251, RABL6, RSL1D1,
COL22A1, GNPTAB, RNF141, PXDNL, SEMA4B, SPATA31F1, TIPRL, KEL, VPS37A, GMPR2, ADGRL3, POLR2I, GRXCR1, BCL7A, PEMT, MN1, CNIH4, IPO4, ZNF18, SAYSD1, IDH2, C5orf52, TYW5, BSDC1, IKBKB,
SLC8A1, PRR7, H2BC5, LRPPRC, STX2, KRABD1, FOXA3, H2BC26, H2BC4, H2BC13, H2BC11, H2BC12, H2AC15, ETFDH, SCO2, ZNF362, RBM46, DAD1, BCAR3, VAMP7, UBE3B, RPS6KA6, NPHP1, PIGL, MYDGF,
TRAPPC4, RPS6, PKD2L1, MARK3, TARDBP, BBS5, ALDH16A1, ADAM22, RGS5, BBS9, IER3, FOXD4, FOXD4L4, FOXD4L5, FOXD4L1, FOXD4L3, SHLD2, TRIM17, EIF4G2, KDM5D, UBASH3B, LRRC26, SLIRP, LRAT, RYR3,
ARL13B, HTR4, TTC19, PPIA, HPDL, TSKU, DAND5, OXR1, MCFD2, BCAT2, RFX1, THRSP, IFTAP, SPAG16, DCTN5, TOPAZ1, ZNF662, GALNS, CERKL, ENPP4, DDOST, AP1S1, LOC102723812, PRSS54, COX17,
AIRE, SETD4, ASAP2, KLB, ARMC6, PIP4K2C, C6orf58, MAU2, HOGA1, C5orf34, APPL1, PGGT1B, SIM2, WDR59, VLDLR, EXOC5, ARHGDIG, NDRG1, CD1B, EYA4, RPS6KB2, RAB5A, OTUD5, ALDH9A1, LAD1,
TPD52L3, TRIM25, MT-CO1, PPIL4, TRIM50, LIME1, STAC2, ZNF530, ROCK2, OR4K15, HIGD2A, EIF4G3, NRN1L, PROCA1, UFM1, C3orf18, PTEN, FGFBP2, AKAP19, USP24, SNX5, PRPF31, HOXB7, TADA1, PNP,
RHBDD1, BTBD1, RPL26, DEFB129, SCN2B, MFAP3, CIMAP1D, SUCLG2, PAFAH2, ATXN3L, CCT5, TREML2, RSRC2, MORN4, BACE1, GPRC5B, TBC1D8, INKA2, GORASP1, CHCHD5, TAF8, STXBP6, ZNF83, PRORP, NOVA1,
NCAPD2, EXOSC10, SLITRK5, DNAJC1, SSR1, TMEM161A, PDXK, COG1, CNKSR2, CEACAM21, CBX3, MCMBP, ZBTB11, RPL26L1, ST3GAL3, CLK1, TSEN2, TUBGCP6, IREB2, MRPL58, TRPM5, REXO4, KRABD3, MTHFS, NAV3,
ARL2, MRPS34, HECTD4, TDRD9, RHEB, PPM1J, CYSRT1, HIRIP3, ITGA2, LDOC1, KPNA2, SPATA6, EXTL2, THRA, FCRL3, CCDC182, CCZ1, HSBP1, FGR, DOLPP1, CEBPZ, TTC9C, SS18L1, ZNF695, TTC23,
MRPL51, VIPAS39, KDM5B, BEX2, BEX1, ADAMTS14, ADPGK, SERINC4, IL1RAPL1, RMI1, YIPF3, SYPL2, GADD45GIP1, EMC8, NDUFB9, IPO5, LACTB2, SPATA2L, CHMP2A, NCR3LG1, LRRC1, ZDHHC24, TIMP3, TTLL12, RNF121,
TRIM47, ZMYND10, OR7C2, EID1, PPA1, ZNF711, DNAJC9, ANKRD55, NKAPD1, RNPEP, MGMT, DENND4C, EDEM1, YIPF7, WRNIP1, TSPYL5, PLAA, FAM110D, MINPP1, YBX1, SPAG17, PCDH1, MED10, MICAL2, ZNF45,
PPID, ARFGAP2, CAPN5, PPP2R1A, ADD1, RBBP9, STK32A, RANBP9, NAMPT, U2AF2, EML2, EOMES, ARHGEF5, LRTM1, PTK7, POLR2H, MAP3K12, FAM149A, DMXL1, DRG2, PPAN, LAPTM5, CFAP418, PACC1, ZNF596,
THAP2, EEA1, ATP6V1E1, DAPK1, LMO2, NF2, MRPS31, R3HDM2, PPM1E, GABPA, EXOSC7, HSBP1L1, BDH1, SMAGP, DHX30, LYG1, TRMT5, CACNG1, NFAM1, MAP3K21, MFN1, OR8K1, CEBPG, ARPC2, KLHDC2,
IRF1, DACH2, DCC, LINC02875, USE1, LAMTOR1, STEAP1, CLDN12, IRF3, SNUPN, LTB4R2, TMBIM1, ST8SIA6, THUMPD3, SELENOS, DEFB131A, RPL18, PPDPF, VIT, COL19A1, SRARP, DBI, RPP14, CTSA, ZNF181,
BLOC1S1, RPN2, RPS29, ZNF157, LUC7L3, GLRX2, MFF, TOM1L2, GALNT2, ARPC3, LCN8, TMPRSS4, ZNF184, H2BC21, STK11IP, PTH1R, MCIDAS, IL22RA2, PDIA3, PPAT, TMX2, BSCL2, SYT8, KCNJ6, SCNN1B,
SLC39A2, SNTA1, FAM167B, BRIX1, DDX6, LINC01565, CEP78, RAB5C, RERGL, PSMB4, CDH12, LMCD1, ASNSD1, ARFIP1, LRRN4, DIAPH2, ZKSCAN7, FLNB, NEURL2, PLP2, PSMB11, PTDSS2, LRRD1, PDE11A, U2SURP,
SLCO4C1, LOC102725420, TMEM41B, FBXO45, ENTPD5, MCM4, OSCP1, XK, PTRHD1, SYDE2, SLC41A1, SLC22A17, LRRN2, PFAS, ZNF426, SMARCC1, ACAT2, LANCL1, BCAS3, RPS5, CALHM2, CFAP61, GNB4, ADAP1, EEF2,
CYP24A1, PDZD11, FAHD1, SLAIN1, PTBP1, KANSL3, WNT7B, GABRP, GPR75-ASB3, ASB3, REL, COL1A1, ZNF26, PBK, CDKL2, PLD4, GPAT3, METTL9, LOC100506403, CRHR2, NXF1, ZNF770, C6orf52, PARVG, TMIE,
UBE2L6, RPS12, STK16, RGP1, TIMM8A, CHCHD3, GPR137C, NLN, DIS3L, OLIG3, SAMD12, LRFN3, AGPS, RMND5B, IPO13, TRAIP, PFKFB3, AWAT2, CCDC144NL, PRKACB, MACC1, CATSPERG, CNMD, FRRS1, CTSV,
PTGR2, ZP2, HTR3B, DCBLD2, CCDC14, NOS2, PGP, SMCO4, RIPK2, CRAT, CTNNBL1, HDAC5, DRC10, PRMT1, MAPKAP1, TK2, CARD11, PIH1D1, TIMM9, HSPBAP1, PNPO, HLA-B, ALG12, FBXW5, UNC5D,
PTGIS, ECT2L, THNSL1, CAMK1, ADAMTS4, RABEP2, A4GALT, FH, FLVCR1, CNOT1, RNF44, PEBP4, TPM4, FAM229A, DEDD2, SLC11A2, NKX2-8, BDH2, C2CD2, RBM20, CPEB1, CTNNA1, FXN, MBD5, SLC22A16,
MVK, DSCR8, IRGQ, BCL7C, KLF7, ZKSCAN1, ALDH6A1, STX11, ZNF460, MGST2, HGF, S100A11, LRP4, FMO4, CDK5RAP3, MIS12, ZNF860, NKAP, IQGAP2, NKAIN1, IARS2, PLIN3, FBL, PEX7, VPS29,
LRRTM3, ZNF831, SYNE2, HINT2, CLDND1, LPIN2, COG7, PLA2G4A, LOC102724876, SH3D19, C1QL2, USP40, RAB1A, VAV2, TSEN54, TMEM131, EPHB4, COPA, TCP10L2, CPA5, ACP1, THUMPD2, AARSD1, CYB5B, TMEM139,
ACTR2, MMGT1, CEP104, FHOD3, KCNK16, RBM33, TSNAX, FRMD7, PLPP2, LRRC46, ACSL4, MIER2, ITGB4, TUBE1, DZIP1, LRRC2, ABCF3, KERA, ZBED2, UBXN11, OGA, GAPT, DNAH17, CTDSPL2, APIP,
SLK, ZFP41, TSC22D2, COPS2, HMG20A, CNTNAP1, PARP16, PRRC2A, PDCD11, DGKQ, PARP11, EFNA1, PSMC2, TYSND1, MSL2, SLC25A21, PGBD3, ERCC6-PGBD3, NANS, RNF144A, DDX3X, B4GALT1, ATP1A4, VWA1, SMARCC2,
FBXO7, SMAP1, BRAT1, ARHGAP9, CDH9, ECE1, SGPL1, ARF6, ZNF134, ITGB3BP, CHRNB3, KLHDC3, PRSS55, ELK3, ARL6IP5, AADACL4, DNM2, LTA4H, PRKCSH, TMEM141, RRP8, ACIN1, GARIN2, TRIM33, LOC102723452,
DCAF1, DDX20, SLFN14, PSMA6, PLPP4, ATP10D, IFI30, DPP9, WDR35, PSMB9, GCH1, BMPR2, DOCK8, EMILIN3, TTLL9, PARD6B, SGPP1, CCDC191, ATRN, PDLIM1, FAM169BP, SLC25A38, TMEM119, NLRP1, S100A1,
ASB10, SENP3, IL23A, SPATA33, ACAP1, TXNL1, NXT2, PDE2A, MAP3K9, LIPI, DOCK6, CSF2RB, MRPL30, HGSNAT, CTSO, NIFK, LRIT2, ZDHHC15, MARCKSL1, CD164, KIF6, KARS1, EFCAB6, C6orf15, PLEK2,
RGS19, TNIP1, UBA7, SMIM23, ALKBH4, TSHZ1, IDNK, FMNL2, RNF215, MYBL2, SPNS1, FOSB, HK1, SLC29A2, ARLN, CIAPIN1, GSK3A, ANP32E, UBALD1, EIF4E, NDFIP1, EIF2D, METTL4, C18orf32, KAAG1,
ZNF76, ELF4, SPRED1, RBCK1, BLNK, GPR183, CARF, VDAC1, MLLT3, ZNF227, CHST2, PCSK6, HAUS3, RESF1, ERGIC3, IQCE, DMRTA2, DCHS1, ARFGEF3, PCMTD1, LMAN2L, SGSM2, TEKT4, CYSLTR2, ARID1B,
EIF2B5, UQCC1, BRAF, PCCB, PPFIBP2, DNAJC16, ENTPD4, PRSS36, AK6, SEC24C, TPMT, SLC25A11, APOE, CCDC88C, MIR3064, STKLD1, CNTFR, FAU, RUFY3, ELOVL1, RDH13, ETFBKMT, FASLG, PNPLA5, ZNF598,
CHEK2, SKOR2, KIF20B, KCNMB2, CDK14, TBX5, IZUMO2, NOL10, EIPR1, STT3A, TMEM121, SSTR2, GLIPR1, TBL3, AFF2, PPP2R5D, GPLD1, ZNF287, FDPS, THUMPD1, TRAPPC13, WRN, STRN3, ISX, DARS1,
MAP2K5, SHANK2, WIPF2, PPP2R5C, NCKAP1, SUCO, MRPL57, LLGL2, C6orf89, CTSC, GART, CLCN2, SNX33, SLC25A22, LRRC49, PDE8A, TRIM22, ITGBL1, IL36RN, LRTM2, PGS1, MYO5A, MNS1, SKIL, PIP5K1A,
COMTD1, NSUN5, PMS1, UBAP2, HMGA2, LRRC14, SPATS2L, VPS37C, TRIM5, NPC1, STX3, MYO1E, MORF4L2, MALRD1, TRARG1, MOB4, PPCDC, AKR1A1, AHCTF1, CLEC4D, GPC4, CCDC146, TFG, HAT1, NHSL2,
LOC388813, MBTPS2, AP2B1, MINK1, PWWP2A, KCTD19, RTCA, RPS20, IGDCC4, TSTD1, ATP11AUN, DEFB133, CD74, KCNQ3, RPS6KA1, CERT1, SLC35E2A, SRCAP, EIF2AK2, EXOC6, ARID5A, MIMS2, TNPO3, FER, NUBPL,
OCRL, SLC9A9, SLC6A5, PNPLA6, RPS3A, MAGOH, UGCG, COX6B1, SH3BP1, KBTBD4, RNF139, SREBF2, PIK3CA, WDPCP, DUT, NHERF4, ZBTB26, MMP11, KCNJ5, NALCN, CUL2, TIMELESS, PJA2, NTRK2, KCTD9,
GDAP1, ACTR3, TMEM64, KCNK6, ABHD15, EVI2B, ZNF582, SH2D4A, GLTP, ZNF678, CSF3, PPM1L, CCT6B, AK8, GREM2, PDE1A, HRK, DDI2, PRKAB1, FRMD8, CCR6, PNISR, MKKS, MIF, LGR6,
SRSF6, CHIA, JADE1, PES1, MVP, VPS37D, EDEM2, CFAP96, TMEM150A, CFAP263, NLE1, ZFP30, NKX2-2, KRTAP19-4, OR13C3, ZDHHC17, SPTLC1, UBE2D4, UBE2D2, UBE2D3, UBE2D1, ASIC2, RPL4, RBMS3, SIRAL2,
HDHD5, CCDC86, NT5M, SORCS1, YIPF6, FN3K, LAP3, DPP10, ATP8B2, PABPN1L, N4BP2L1, COMMD10, SELENON, MRPL36, UBE2G2, WDR47, METTL5, FLJ32790, NME1-NME2, PRKD2, CAPZA2, SHC2, RPL3, PRRC2C, MAGOHB,
MEPCE, ABAT, SDR9C7, PRPF3, DACT1, DECR1, ANKRD40, SPATA2, CCT2, CASP9, M6PR, UTP25, CLSTN1, RALGAPA1, TMCO6, RAB11FIP1, TOM1, MXD1, GDAP2, LRRC10, LSM12, MC5R, SLC12A8, ROBO3, LPGAT1,
CHIC2, CHIC1, CHAF1A, ANAPC1, HUWE1, BEGAIN, FNDC3A, PPP6C, SOST, TSPYL4, FMC1, FCRLB, CASP12, GINS1, FAM24A, FAM24B, DYNLT3, NDRG3, RALBP1, CDH3, SLCO4A1, KRTAP22-2, NAPEPLD, R3HDM4, KRABD2,
PSMC4, CCDC88B, CCDC117, PARK7, HDHD3, SRSF5, ARHGAP40, SLITRK2, NHLRC3, PHLDA2, OPTN, ALKBH5, FZD4, PARL, AGMO, ECI1, IL10, VKORC1, LIMS4, LIMS3, LIMS1, ARSA, LGR5, MYRF, MINAR1,
NHP2, MYOM3, MSTO1, KDM2A, ATP13A1, REP15, SIX4, TMEM44, IL40, ZP1, WDR62, RUFY4, TMEM204, FGF5, RAP1GAP2, CLRN2, PCM1, AASDHPPT, RPN1, BMI1, JCAD, CEP70, COX5A, PLGRKT, LXN,
UNC93B1, GNAI2, RETSAT, NUSAP1, PTP4A2, ETV5, HIKESHI, METTL1, ALPL, OTUD4, ZNF518B, NUP93, SGMS2, RASD2, SPZ1, VMA12, DAAM2, BSX, HOOK3, HTR1D, KNTC1, FCF1, ZNF79, DOK4, SLC9D1,
ZNF233, IRAK1, SFT2D2, ESYT2, KAT6B, F3, ECHS1, FRMD4B, MYO9B, C8orf44, PARP2, OSM, SLC16A12, MAGEB17, ARPC1A, DCAF8L1, PLEKHA1, LPIN1, FAM222A, GATA6, MXRA8, UBL4B, STEAP2, ZNF667, PPA2,
ABCC9, PLCD1, POU2F1, STS, PLD5, CYREN, HEPACAM2, GAD2, MADD, PRKACA, RWDD4, TMEM258, USP49, GK5, PPP3CC, ENOPH1, SRSF7, ICE1, NME1, UBE2U, MRPS18C, CEP112, LBH, APEX1, C1QTNF2,
RPL30, AFG3L2, HIPK1, OTUD3, KIF9, TTC32, IGBP1, ANKRD34C, SHLD1, PIR, NMNAT2, METTL6, PRKAR2A, POGK, MPHOSPH9, SYT2, ZNF546, RASGRP4, ASH2L, ARB2A, ZC3H4, NFKBIL1, GCLM, LIMA1, GPR158,
CLIP2, VPS4A, CBX5, H4C16, MAP1S, ARL14, ZC3H12D, ATXN7, NOMO1, MET, TAS2R42, SNU13, USP32, C9orf40, UBD, GRPEL1, BEAN1, ANKRD18B, ZSWIM1, CIDEB, TET1, BEST3, DTX3, OIT3, SHOC2,
ANKRD18A, SAPCD2, EIF2S3, EPHX4, SEMA3C, ITPRIPL1, MRPL16, KCNJ4, TRERF1, TTC8, CT83, CLDN9, CLDN6, PDHA1, BLVRA, BTG1, UPF1, FAM199X, FUCA2, TPRG1, TREM2, MID2, PSMD10, CFLAR, GGN,
TPST2, MSANTD2, BNIP1, HPN, SLAMF6, C22orf15, FAM163A, CALR, KCNA6, TIMM44, NOTUM, ZNF277, NOTCH1, CEP44, TGFB1I1, FHIP1B, CGAS, HIP1, LARP1, FBXL17, GMPR, MTPN, CSDE1, UQCC6, AGBL1,
GOLPH3, WDR77, TGFA, RPLP0, UGGT1, TFDP2, CLTA, SECISBP2L, PRKCD, ELP3, TMEM35B, MED26, SGSH, ANKRD12, SNX21, SETD9, SNX4, NPSR1, TMEM87A, ZBTB21, MRPL39, TRPV1, SHPK, TYW3, CPT2,
PRRG3, RNF5, CDKL3, HLA-E, KTI12, MCF2L, ALYREF, POLR3C, SNX2, ACTR3B, CXCL12, TINAG, MRPS15, SIGLEC9, GRM1, ADORA3, ATF3, ENGASE, EIF3K, TMEM125, GARRE1, CLGN, SYK, RGL2, COMMD3,
SNX18, PLTP, OR51M1, EREG, REEP5, AADAT, MSH6, NOG, MGAT4C, HCK, ZNF581, RPL11, METTL16, AGL, TENM3, CLASP1, RRH, DRAM1, BMP1, ZC3H7A, MRPL23, SERPINF1, RTL9, SHROOM2, AOC1,
ZNF34, TM2D2, CRACR2B, MRPL37, MTBP, NSF, DIAPH1, GORAB, B2M, LARP4, CAMK2G, IGF2R, DDX56, NEUROD4, PIGG, PSMF1, SMARCAL1, PRAM1, C1orf198, LMO7, BAD, TMX1, MTMR10, DNAJB9, MARCHF2,
MBIP, C8orf33, PRDX5, RUVBL2, RNF126, SLC67A2, GLO1, SNORA57, SPMIP3, FRMD6, COL25A1, VSTM5, RASSF9, TXN2, KCNN3, CDV3, USP12, USP46, C1QTNF12, ASAH1, CTAGE1, PGK2, PXK, NHERF1, FADD,
LINC01600, ANKRD6, TMEM259, LINC01164, OPRK1, IGF1R, TRNAU1AP, SPRING1, YBX3, RBM4B, SKA2, SAXO6, NMRK1, MTRES1, ZSCAN21, KAT6A, LRRC74B, ADAM23, CDC7, PTCD2, TYW1, HCFC2, ZNF324B, RBM25, REXO1L1P,
ANK3, VENTX, VPS51, KDM1A, SLC66A1LP, ZNF211, BHLHE23, TMEM175, RELA, KDM6A, FKBP2, SND1, PRDM4, BATF2, PRSS53, KCNRG, TMED1, ABHD11, ZBTB44, KLHL29, YIF1B, CYRIA, PKP3, CDH18, TRIML2,
VAC14, CASP7, UBE2H, HJV, IKBIP, LOC102724825, SMN1, EIF2AK1, MAGED2, SPICE1, SCAF11, SEC63, PPM1H, PTK2B, DNAH10, TMEM108, PRTN3, EIF3G, OR1S1, OR1S2, BBX, FJX1, SLC10A7, FARSA, DOK7,
DDX10, LAMP5, CCT8, CHM, GID4, SF3B2, OGFOD3, PPP1CA, KIAA0319L, CIMAP3, RNF220, SCNM1, SH3RF2, MAFF, GPR108, FZD8, GJA1, ALKAL1, ALDH7A1, RBM12B, BCL2L11, PABIR3, CLMN, SCARF2, CACNA1B,
ADAMTS9, MX2, TOP3A, GCNT7, RAB14, SLC5A11, SLC30A6, PEA15, SMCO2, AKAP1, SFXN2, SLC6A15, IL24, GID8, TPH1, CD86, ARFGAP1, DDX39A, KMT5C, CNBD2, CEP295NL, CSRP1, CSRP2, GJA10, KRT80,
PTAFR, PDIA5, STK17B, TYK2, NPY5R, TRAF6, YJU2B, ATP1A1, STX5, TLN1, PGRMC1, CCDC6, PPHLN1, LRWD1, NT5C3A, KRT9, LGALS8, NANP, JMJD4, EPS15, MBLAC2, NDFIP2, PHLDB2, CAPN12, FAM20A,
CEP63, CCDC180, EPHX2, PRICKLE3, LRRC7, TNS3, APBA1, MRPS2, ADD2, DIABLO, OXA1L, PGAM5, TMPO, TMED2, DERL2, MAD2L1, CHAMP1, STIP1, EIF5A, SF3B3, PAK1, DLL3, PCNA, SHH, LPCAT4,
TP53I11, FBXL20, FANCG, TGFBR3, NUP62CL, ZBTB48, SOCS4, SRFBP1, MYT1, MMP3, PSMA1, VAMP5, PRDX3, ELOA, PLAC9, SYTL4, ARID4B, OR13D1, DNAL4, COLGALT2, C6orf136, LOC101929829, CPSF3, ZFPM1, ADGRG7,
ECE2, KCTD6, GALNT7, LRRIQ3, TBCB, SPTAN1, ENTHD1, PDE1C, SETDB1, EFCC1, ACADVL, ELK4, TOLLIP, ZBTB17, RPL13, OR4X2, MAPRE3, TSPAN13, FBXO27, AGBL5, MGST1, C2orf15, CARS1, DMRT2, MTG2,
WDR43, CITED2, SH3YL1, DPM3, AGGF1, SIGIRR, BAK1, HSP90B1, SAT2, C15orf32, SYS1, ZMYM2, RHBDL2, RRAS2, C11orf52, GOLM1, ZNF358, GRK3, CAMK4, NRSN2, RBM28, KRT40, ABL2, IRAK1BP1, COQ9,
NFATC2, YWHAG, MSX2, CD244, PFDN1, DCAF5, CADM1, AIFM1, ACSL6, COA7, TIMMDC1, UBC, PUS3, NT5DC4, FAM81A, RBL2, TBC1D13, NCSTN, TMEM138, SLC25A36, PIKFYVE, SIX2, LRRC31, KIF2A, ACBD5,
MAFB, CAND2, PPME1, JADE3, IGFBP3, ELK1, IL17RE, OSBPL8, MYH9, RECQL4, VSIG2, UNC13B, LOC101060835, ELL3, RELB, GPC5, NMT2, DRC7, ENDOG, TET2, SPRY4, EIF3L, TESK2, ADAM8, USP14,
ALB, PPP1R26, VDAC3, HOXA1, C9orf43, TMEM268, ISG15, SULF2, DCTPP1, SUPT16H, CARMIL3, C3orf62, TFAM, CD300LD-AS1, PRKCZ, SPATA20, SCGB2B2, KAZALD1, CLXN, MPPE1, CYP26B1, RPL18A, SLC23A3, RXFP3, TACC3,
MFSD6, AOPEP, SUPT20H, ALKBH8, PTPN4, GIMAP5, SMG7, TRIM35, ADGRG5, ZNF655, LIX1, STAT4, KIF20A, CCRL2, LCOR, HAUS2, NDUFB4, DGAT2, NFKB2, TMTC3, CDR2L, GSG1L, CHAC1, SAMSN1, GDI2,
PEX11B, ZNF554, NPAS2, CDON, OR51Q1, APLNR, MRPS14, GSDMB, TXLNG, RAB17, NPY1R, SLC19A3, ADA2, LRRC27, ITPR3, PLA2G2A, NLRP5, LPAR5, AQP3, HEPN1, LOC81691, LINC03040, YARS1, LILRB5, ACSM4,
CEP97, SLC25A13, BRI3BP, RPS9, GUSB, VMA22, ZNF529, TLE1, KLHL20, ODAD1, MGAT2, DMXL2, MRC2, EIF3H, ADAMTS10, ASIC4, TNFRSF1A, ZMAT2, KLHL11, ARHGEF18, QRICH2, SMARCA2, RBM27, CCNJL, CDH1,
VRK1, C11orf86, SPATA13, PEBP1, ATF2, AKR1C3, TSACC, RPL10, FAM174C, MCCC2, MSL3, C1orf216, SCRIB, TULP4, RAD51AP2, GCDH, PHF19, NOL4L, CDCP1, CRYZ, SEMA3E, DDAH1, FUOM, TIMM8B, BSPH1,
MOSPD2, MACO1, RTL8B, RTL8A, RTL8C, SH3GLB1, ZNF576, C18orf63, COL24A1, DEMA1, MUC1, GLMN, THEM4, GALNT18, METTL24, CDC34, GMPPB, RINT1, DLAT, DCAF7, EEF1E1, BTBD7, IL7R, HOMEZ, NGRN,
PDE8B, RARS1, MRPL13, TUBB4B, IFIT3, OTP, SYNGR2, NME8, NSUN2, SAV1, PNKD, CDIN1, PLCXD2, CCDC13, KLK13, TST, CTHRC1, C22orf23, SPTBN1, CYGB, CRH, WRAP53, FURIN, C10orf88, FUCA1,
L1TD1, ARGLU1, GEMIN2, TMEM94, SS18L2, MPC2, OMA1, VSTM2L, ATP6V1C1, TMOD3, VASH2, PBDC1, CLCN7, CAPZB, TRMT13, METTL18, SORCS3, KCTD3, PDCD5, RTN4RL2, ACSF2, ACLY, TSPAN6, GJD2, DYNC2I1,
AGAP4, AGAP9, AGAP11, MEIS3, HECA, CENPM, GFRA2, APEH, KIAA1549L, PAQR9, C5orf24, IL15RA, OTOR, ARHGEF10L, PSMD9, NFKBIE, UMPS, GPR152, MYC, CXorf38, DSE, ATP5PF, LIMK1, PSMD4, PTAR1,
UFL1, ZNF527, MBD1, ING5, CFAP221, SMIM19, CCR9, GABRR2, HTATIP2, RPL35, MAPK13, CCDC157, ZNF317, DDTL, FKTN, DUOXA2, SEPTIN8, ADAMTS18, OAS2, DSN1, C1orf174, SS18, LMAN1, CCDC91, TARS2,
LDHA, COMMD9, PAAF1, EPB41L1, VPS53, ANGPTL5, KRT86, NXPE3, CTXN1, DHX57, HDGFL3, CLDN5, TBC1D21, WASF1, MAPKAPK5, PTGDS, CDK12, UNC45A, TRUB1, RXRG, ZNF354A, WNT9A, CHADL, KDF1, EPHA10,
ZFP91, PLCL2, RAB41, ZNF540, FASTKD4, DLG1, NAAA, CSF1R, GABRB1, TRMO, ZNF248, ARHGAP31, TAAR1, METTL15, ADPRH, RORA, CA14, HCFC1, COX10, DCUN1D1, ACOT8, MRAP2, LOC102723826, SLC71A2, BCL10,
MYLK3, GCSAM, KLK14, UXS1, FAM167A, ATP1B1, FTSJ3, RNF8, CFAP141, SNRPD1, RFC1, BBS4, MIR9-1HG, RFXANK, SLURP1, ABITRAM, PPT1, ABRACL, ATF5, MKS1, CXCR1, ASB7, TPBG, SF3B6, GPN3,
ATRNL1, SPDYE4, PTCD3, OPALIN, HPS6, BHLHA9, ZNF606, BACE2, MKNK2, KCNA2, USP4, MPV17L, ZUP1, NECAP2, PHTF2, TXNDC12, P2RX3, WDR19, GNRH1, TNFRSF9, ATF6, CMC4, B4GALT2, TLR3, DPH2,
TGS1, BNC2, ADD3, MICOS13, BIVM-ERCC5, AZI2, MMP2, TNFSF14, MFSD12, CBR4, ACSS2, TMEM168, WDFY3, GSTM2, EXTL1, WEE2, HCAR3, HCAR2, HMGCS1, ITGA6, MAMDC4, PSMA3, GAL3ST1, H1-5, LTA,
NEDD9, ZNF704, STARD7, LOC729173, ZNF75A, BCAR1, HROB, MRPL17, BRINP3, LYPD6B, EDARADD, SUMF2, NAP1L3, NSUN3, HSCB, GLOD4, ST6GALNAC1, TUBA4A, CCAR2, PRSS27, AARS1, IL25, ASB6, GRM5, SCTR,
BZW2, MIEN1, NHLRC2, TARBP1, VRK3, FIRRM, ZBTB10, MYH10, GFPT2, ADGRE3, IL15, MARVELD2, LOC100129603, ERC2, PTGR1, ZNF396, LRRC20, CYTH1, GLRA1, LMTK1, ULK3, DNAJB1, XPO6, KIF21A, CEACAM16,
USP6, BMP4, SEPTIN6, SEPTIN11, NTN4, PCDH10, PRR11, HOOK2, ASXL3, FGD4, SLC38A12, ESF1, FAM185A, CAB39L, ADGRG3, RMDN3, ADPRM, MAPDA, MAP3K1, FNBP4, ACSF3, MBTD1, PCDHA2, RGS16, PLXNB1,
ZNF674, RBM47, HS2ST1, HOXC8, YJU2, USP42, DGLUCY, CHKA, TRMT1L, PDE4B, LIN28A, TRIM55, ARHGEF3, RAPGEF4, PIK3R1, USP1, IL1RAP, IL21R, G3BP1, SEMA3F, VEPH1, SFRP5, WDR46, LOC102724615, RBKS,
SAMD14, LRCH4, MYMK, GIMAP2, MANEA, ZNF185, TNFRSF11B, HIC2, DOK1, NPR3, DIP2C, NAGK, NQO1, CHRNA1, DAP, CD163L1, SLC27A2, GLCCI1, TERF2IP, IRAK2, PCMTD2, MS4A8, LOC100996919, CANX, PPTC7,
SLC39A7, THAP7, LRRC66, PRRT3, BACC1, ACBD4, MAGI3, ABCF2, B3GAT3, ARHGEF35, EPHB3, TEKT1, C21orf58, GALT, TJP3, NAALAD2, C3orf52, CPSF7, PGLYRP4, HSPE1, ATAD2, DCTN6, GAPVD1, SLC22A7, LINC01545,
PARP1, CCDC106, SPG11, MAPK8, OTULIN, TNFRSF14, BCL9L, CNNM4, MGC34800, CCDC70, HPGD, MRTO4, MYO1B, PAG1, CLPTM1L, GOLGA1, KDM6B, EVA1B, SLAMF9, CIART, ACAA2, PCCA, KLF15, MYNN, TSPAN14,
FHDC1, GTF2H3, FAM9A, BOD1, BOD1L2, SPATA17, SLC5A12, B4GALNT2, SPSB2, NOP2, TENT4A, CMTM1, RAVER1, NDUFV1, ZNF550, DIAPH3, ATP2B3, NEUROG2, RRM1, RSPO2, MAPT, GPT2, RGS4, PRPF4, ABCC10,
SLC52A1, POMT2, PNPLA7, RNF7, MRNIP, OSGEP, ZXDB, ZXDA, ACOT9, AMD1, RAB22A, TSEN15, BCAM, TM2D1, CCNC, PLEKHS1, USP21, SLC37A4, IMPACT, SLC20A2, NAT8, HYAL1, PLS3, SUPT5H, ZC3H7B,
TRAPPC5, CGN, SYT14, LZTS3, SLCO5A1, DUSP28, GATB, SYT15, ADCY10, KLHL26, PKIA, PCDH18, UCHL3, CASP8, PAXIP1, GPRC5C, PIWIL3, IST1, ILDR1, DLST, SIGLEC8, UGGT2, LAMP2, TM6SF1, SUPT4H1,
ZFP3, ALCAM, BROX, TBCEL, RASA2, REDIC1, ZNF217, QSOX2, MAP3K20, ARFIP2, POFUT3, CNOT4, GALNT12, GALC, CD47, ARFGEF2, SPTBN2, RAP1A, NOM1, GOLGA7, GOLGA7B, PPP3CA, PIGX, SNORA63, LDLRAD3,
PEAR1, MITD1, RHOBTB3, ACSM6, ANXA2R, LTK, FAM114A2, CHRNA7, ACAP3, MPC1, AZIN1, EPHA6, SWAP70, POFUT1, RPF2, JUP, SLC6A6, TEX13B, UBXN10, ITSN1, VPS18, HRNR, NXNL1, PPEF1, CENPE,
MAB21L4, CLDN3, PLAU, PRR23E, DMAP1, PP2D1, MCRS1, BTN3A1, CCDC158, POMK, ERCC6L2, MRPL41, CCDC28B, MAPK11, NKAIN2, TSHR, EMCN, CISD2, EPN3, PCDH11X, ARHGAP44, KPNA5, ZMYM4, PXMP4, PRICKLE2,
UBAC2, IFI44, CBLC, GDPD2, TSPAN31, PRDX4, GNB1, GNB3, GNB2, SNRPD2, HIVEP2, PEAK1, FCRL5, KIAA0513, MSMP, RALB, DBNDD1, C2CD4B, XKR9, GJB2, WDR89, FSBP, IL4R, NAP1L1, GPANK1,
GEN1, KCNE5, HDHD2, ADGRE5, COPZ2, UBE2E1, UBE2E3, OAT, HTR1F, GJC3, RANBP1, PSMD8, ABHD3, TBC1D25, NAT10, C2CD2L, ZNF654, LHX6, CFAP47
